GO term: regulation of plasma membrane organization
Species: Gallus gallus
Database: Gene Ontology annotations
Description: Any process that modulates the frequency, rate or extent of plasma membrane organization.
Identifier: GO:1903729
Synonyms: regulation of plasma membrane organisation
Parent terms: is a regulation of cellular component organization
Regulates: regulates plasma membrane organization
Child terms with annotated genes: regulation of membrane tubulation (2); regulation of plasma membrane raft polarization (1); regulation of plasma membrane repair (4); regulation of phosphatidylserine exposure on apoptotic cell surface (1)
Aspect: biological process
Evidence codes: IEA electronic annotation

Genes annotated directly (1):
- ATP8B1 (ATPase phospholipid transporting 8B1): involved in, IEA

Further genes annotated to more specific terms (8):
- GSN (gelsolin)
- ATP10A (ATPase phospholipid transporting 10A (putative))
- MYH9 (myosin, heavy chain 9, non-muscle)
- RAB3A (RAB3A, member RAS oncogene family)
- FASLG (Fas ligand (TNF superfamily, member 6))
- SYTL4 (synaptotagmin like 4)
- ASAP1 (ArfGAP with SH3 domain, ankyrin repeat and PH domain 1)
- CASP7 (caspase 7)
